Gene set: regulation of myelination (GO:0031641)
Species: Danio rerio
Database: FishEnrichr library GO Biological Process GeneRIF Predicted zscore
Set type: genes predicted for the term from their co-expression with genes already linked to it

Genes (65):
- atf6 (activating transcription factor 6)
- cdc14aa (cell division cycle 14Aa)
- cdh2 (cadherin 2, type 1, N-cadherin (neuronal))
- chrna6 (cholinergic receptor, nicotinic, alpha 6)
- crb3a (crumbs cell polarity complex component 3a)
- dusp6 (dual specificity phosphatase 6)
- ednraa (endothelin receptor type Aa)
- elovl4b (ELOVL fatty acid elongase 4b)
- epas1b (endothelial PAS domain protein 1b)
- fbxo5 (F-box protein 5)
- foxo4 (forkhead box O4)
- fus (FUS DNA/RNA binding protein)
- gatd3l (glutamine amidotransferase class 1 domain containing 3, like)
- gja10b (gap junction protein alpha 10 b)
- gjd2b (gap junction protein delta 2b)
- guca1ab.1 (guanylate cyclase activator 1Ab.1)
- hs3st3l (heparan sulfate (glucosamine) 3-O-sulfotransferase 3-like)
- il6st (interleukin 6 cytokine family signal transduce)
- inab (internexin neuronal intermediate filament protein, alpha b)
- inhbab (inhibin subunit beta Ab)
- inhbb (inhibin subunit beta B)
- jam3b (junctional adhesion molecule 3b)
- kitlga (kit ligand a)
- klf2a (KLF transcription factor 2a)
- lef1 (lymphoid enhancer binding factor 1)
- lyn (LYN proto-oncogene, Src family tyrosine kinase)
- mafba (MAF bZIP transcription factor Ba)
- marchf8 (membrane-associated ring finger (C3HC4) 8)
- mcamb (melanoma cell adhesion molecule b)
- mmp14b (matrix metallopeptidase 14b (membrane-inserted))
- msgn1 (mesogenin 1)
- musk (muscle, skeletal, receptor tyrosine kinase)
- myod1 (myogenic differentiation 1)
- ndrg1b (N-myc downstream regulated 1b)
- nkx2-5 (NK2 homeobox 5)
- nme2a (NME/NM23 nucleoside diphosphate kinase 2a)
- nrl (neural retina leucine zipper)
- opn1lw1 (opsin 1 (cone pigments), long-wave-sensitive, 1)
- opn1lw2 (opsin 1 (cone pigments), long-wave-sensitive, 2)
- opn4.1 (opsin 4.1)
- pax6b (paired box 6b)
- pde6c (phosphodiesterase 6C, cGMP-specific, cone, alpha prime)
- pdgfrb (platelet-derived growth factor receptor, beta polypeptide)
- pdha1b (pyruvate dehydrogenase E1 subunit alpha 1b)
- rbp3 (retinol binding protein 3)
- rho (rhodopsin)
- rhol (rhodopsin, like)
- sema6d (semaphorin 6D)
- six1b (SIX homeobox 1b)
- six3b (SIX homeobox 3b)
- six7 (SIX homeobox 7)
- slc6a9 (solute carrier family 6 member 9)
- smad7 (SMAD family member 7)
- sox5 (SRY-box transcription factor 5)
- sox9b (SRY-box transcription factor 9b)
- spns2 (SPNS lysolipid transporter 2, sphingosine-1-phosphate)
- srgap2 (SLIT-ROBO Rho GTPase activating protein 2)
- tbx2b (T-box transcription factor 2b)
- tgfb3 (transforming growth factor, beta 3)
- tnfrsf1a (tumor necrosis factor receptor superfamily, member 1a)
- tnr (tenascin R (restrictin, janusin))
- unc119a1 (unc-119 lipid binding chaperone a1)
- vsx1 (visual system homeobox 1 homolog, chx10-like)
- zeb1b (zinc finger E-box binding homeobox 1b)
- znf385c (zinc finger protein 385C)
